Organism: Homo sapiens
Source: Gene Ontology annotations
Aspect: biological process
Evidence codes: IBA biological aspect of ancestor; IDA direct assay; IEA electronic annotation; IMP mutant phenotype; IPI physical interaction; ISS sequence or structural similarity; NAS non-traceable author statement; TAS traceable author statement

Genes annotated directly (104):
- CCT5 (chaperonin containing TCP1 subunit 5): involved in, IDA PMID:22133715; IMP (has input WRAP53; causally upstream of positive regulation of telomere maintenance via telomerase) PMID:25467444; IDA PMID:30955883; IEA; 1 more
- PDRG1 (p53 and DNA damage regulated 1): involved in, NAS PMID:34761191; IEA
- VBP1 (VHL binding protein 1): involved in, IDA PMID:30955883; NAS PMID:32699605; NAS PMID:34761191; IEA; 1 more
- ST13 (ST13 Hsp70 interacting protein): involved in, TAS PMID:8721986; IBA
- BAG1 (BAG cochaperone 1): involved in, IDA PMID:12853476; IEA
- TBCC: involved in, TAS PMID:8706133
- DNAJC24 (DnaJ heat shock protein family (Hsp40) member C24): involved in, TAS PMID:22367199
- NFYC (nuclear transcription factor Y subunit gamma): involved in, TAS PMID:10446203
- APCS (amyloid P component, serum): involved in, TAS PMID:10812074
- ERP29 (endoplasmic reticulum protein 29): involved in, NAS PMID:9738895
- CCT6B (chaperonin containing TCP1 subunit 6B): involved in, IDA PMID:30955883; IEA; IBA
- DNAJB6 (DnaJ heat shock protein family (Hsp40) member B6): involved in, IDA PMID:11896048; IBA
- CCT2 (chaperonin containing TCP1 subunit 2): involved in, NAS PMID:11532003; IDA PMID:22133715; IMP (has input WRAP53; causally upstream of positive regulation of telomere maintenance via telomerase) PMID:25467444; IDA PMID:30955883; 2 more
- PDIA4 (protein disulfide isomerase family A member 4): involved in, ISS; IBA
- CSNK2A1 (casein kinase 2 alpha 1): involved in, TAS PMID:19387550
- DNAJB14 (DnaJ heat shock protein family (Hsp40) member B14): involved in, IDA PMID:27916661; IBA
- DNAJC7 (DnaJ heat shock protein family (Hsp40) member C7): involved in, IDA PMID:12853476; IDA PMID:18620420; TAS PMID:8836031
- BAG3 (BAG cochaperone 3): involved in, IDA PMID:30559338; NAS PMID:9873016; IEA
- RUVBL2 (RuvB like AAA ATPase 2): involved in, TAS PMID:10524211
- NPPC (natriuretic peptide C): involved in, IDA PMID:16870210
- CCT7 (chaperonin containing TCP1 subunit 7): involved in, IDA PMID:22133715; IMP (has input WRAP53; causally upstream of positive regulation of telomere maintenance via telomerase) PMID:25467444; IDA PMID:30955883; TAS PMID:9819444; 2 more
- CHORDC1 (cysteine and histidine rich domain containing 1): involved in, ISS; IEA
- TBCA: involved in, TAS PMID:8706133
- HSP90B1 (heat shock protein 90 beta family member 1): involved in, IDA PMID:23572575; IEA; IBA
- CCT6A (chaperonin containing TCP1 subunit 6A): involved in, IDA PMID:22133715; IMP (has input WRAP53; causally upstream of positive regulation of telomere maintenance via telomerase) PMID:25467444; IDA PMID:30955883; TAS PMID:8034610; 2 more
- FKBP9 (FKBP prolyl isomerase 9): involved in, ISS; IBA; IEA
- CCT4 (chaperonin containing TCP1 subunit 4): involved in, IDA PMID:22133715; IMP (has input WRAP53; causally upstream of positive regulation of telomere maintenance via telomerase) PMID:25467444; IDA PMID:30955883; TAS PMID:9819444; 2 more
- MPDU1 (mannose-P-dolichol utilization defect 1): involved in, NAS PMID:11179430
- PPID (peptidylprolyl isomerase D): involved in, IDA PMID:11350175; IEA; ISS; IBA
- FKBP1A (FKBP prolyl isomerase 1A): involved in, NAS PMID:1930186; IBA
- MOGS (mannosyl-oligosaccharide glucosidase): involved in, TAS
- PEX19 (peroxisomal biogenesis factor 19): involved in, IDA (has input SLC25A17; has input PEX11B; has input PXMP4) PMID:14709540
- DNAJB8 (DnaJ heat shock protein family (Hsp40) member B8): acts upstream of or within, IDA PMID:23612975 | involved in, IBA
- NPPA (natriuretic peptide A): involved in, IDA PMID:16870210
- ATF6 (activating transcription factor 6): involved in, TAS PMID:10564271
- PFDN5 (prefoldin subunit 5): involved in, IDA PMID:30955883; NAS PMID:32699605; NAS PMID:34761191; IEA
- ENGASE (endo-beta-N-acetylglucosaminidase): involved in, TAS
- DNAJA3 (DnaJ heat shock protein family (Hsp40) member A3): involved in, IDA PMID:16531398; IEA
- HSPA8 (heat shock protein family A (Hsp70) member 8): involved in, NAS PMID:8530083
- DNAJC2 (DnaJ heat shock protein family (Hsp40) member C2): involved in, NAS PMID:16002468
- RP2 (RP2 activator of ARL3 GTPase): involved in, TAS PMID:9697692
- FKBP4 (FKBP prolyl isomerase 4): involved in, IDA PMID:11350175; TAS PMID:1279700; IBA
- FKBP5 (FKBP prolyl isomerase 5): involved in, IDA PMID:11350175; TAS PMID:9001212; IBA
- DNAJC5 (DnaJ heat shock protein family (Hsp40) member C5): involved in, IBA; IEA
- FKBP8 (FKBP prolyl isomerase 8): acts upstream of or within, IMP PMID:29916806 | involved in, IBA
- CCT8 (chaperonin containing TCP1 subunit 8): involved in, IDA PMID:22133715; IMP (has input WRAP53; causally upstream of positive regulation of telomere maintenance via telomerase) PMID:25467444; IDA PMID:30955883; IEA; 1 more
- DNAJA1 (DnaJ heat shock protein family (Hsp40) member A1): involved in, TAS PMID:8334160; IEA
- PFDN2 (prefoldin subunit 2): involved in, IDA PMID:30955883; NAS PMID:32699605; NAS PMID:34761191; NAS PMID:9630229; 2 more
- TBCD: involved in, IDA PMID:20740604; TAS PMID:8706133; IBA; IEA
- MESD (mesoderm development LRP chaperone): involved in, IMP PMID:31564437; IEA; ISS
- NGLY1 (N-glycanase 1): involved in, TAS
- CCT3 (chaperonin containing TCP1 subunit 3): involved in, IDA PMID:22133715; IMP (has input WRAP53; causally upstream of positive regulation of telomere maintenance via telomerase) PMID:25467444; IDA PMID:30955883; TAS PMID:8001976; 2 more
- SIL1 (SIL1 nucleotide exchange factor): involved in, NAS PMID:11101517
- PPIH (peptidylprolyl isomerase H): involved in, TAS PMID:9570313; IEA; IBA
- ZPR1 (ZPR1 zinc finger): involved in, ISS; IBA
- NMNAT3 (nicotinamide nucleotide adenylyltransferase 3): involved in, IDA PMID:18344983
- HSP90AB1 (heat shock protein 90 alpha family class B member 1): involved in, IEA; IBA; ISS (has input CDK5R1; occurs in cerebral cortex neuron) PMID:17517623
- ERO1A (endoplasmic reticulum oxidoreductase 1 alpha): involved in, TAS PMID:10671517; IDA PMID:11707400; IMP PMID:29858230
- DNAJB1 (DnaJ heat shock protein family (Hsp40) member B1): involved in, IDA PMID:18620420; IEA; IBA
- NPPB (natriuretic peptide B): involved in, IDA PMID:16870210
- CRTAP (cartilage associated protein): involved in, ISS (has input P3H1; has input PPIB; results in maturation of collagen type III trimer)
- PFDN1 (prefoldin subunit 1): involved in, IDA PMID:30955883; NAS PMID:32699605; NAS PMID:34761191; IEA; 1 more
- PFDN4 (prefoldin subunit 4): involved in, IDA PMID:30955883; NAS PMID:32699605; TAS PMID:9630229; IEA; 1 more
- BAG4 (BAG cochaperone 4): involved in, TAS PMID:9873016; IEA
- FKBP6 (FKBP prolyl isomerase family member 6 (inactive)): involved in, TAS PMID:9782077; ISS; IEA
- HSPBP1 (HSPA (Hsp70) binding protein 1): involved in, TAS PMID:9830037
- DNAJB2 (DnaJ heat shock protein family (Hsp40) member B2): involved in, IMP PMID:24023695
- P3H1 (prolyl 3-hydroxylase 1): involved in, IMP (results in maturation of collagen type I trimer) PMID:17277775; ISS (has input CRTAP; has input PPIB; results in maturation of collagen type III trimer) PMID:15044469
- PDIA5 (protein disulfide isomerase family A member 5): involved in, IDA PMID:14627699; TAS PMID:7556671; IBA
- DNAJC4 (DnaJ heat shock protein family (Hsp40) member C4): involved in, NAS PMID:9473517
- CALR (calreticulin): involved in, IDA (has input INSR; part of protein maturation) PMID:17563366; IEA; IBA
- LTBP4 (latent transforming growth factor beta binding protein 4): involved in, TAS PMID:9660815
- TBCE: involved in, TAS PMID:8706133; IEA
- POFUT3 (protein O-fucosyltransferase 3): involved in, NAS PMID:11698403
- HSPB6 (heat shock protein family B (small) member 6): involved in, IDA PMID:14717697
- PFDN6 (prefoldin subunit 6): involved in, IDA PMID:30955883; NAS PMID:32699605; NAS PMID:34761191; NAS PMID:9630229; 2 more
- TRAP1 (TNF receptor associated protein 1): involved in, TAS (part of cellular response to oxidative stress) PMID:24522549; IEA; IBA
- BAG5 (BAG cochaperone 5): involved in, TAS PMID:9873016; IEA
- TCP1 (t-complex 1): involved in, TAS PMID:1630491; IDA PMID:22133715; IMP (has input WRAP53; causally upstream of positive regulation of telomere maintenance via telomerase) PMID:25467444; IDA PMID:30955883; 2 more
- PPIA (peptidylprolyl isomerase A): involved in, TAS PMID:2179953; TAS PMID:2644542; IEA; IBA
- TTC1 (tetratricopeptide repeat domain 1): involved in, NAS PMID:8836031
- CRYAB (crystallin alpha B): involved in, NAS PMID:9731540; IEA
- DNAJB12 (DnaJ heat shock protein family (Hsp40) member B12): involved in, IDA PMID:27916661; IBA
- BAG2 (BAG cochaperone 2): involved in, TAS PMID:9873016; IEA
- HSPE1 (heat shock protein family E (Hsp10) member 1): involved in, TAS PMID:7698325; IEA; IBA
- ALG12 (ALG12 alpha-1,6-mannosyltransferase): involved in, NAS PMID:12217961
- TOR1A (torsin family 1 member A): involved in, IDA PMID:20169475
- DNAJC21 (DnaJ heat shock protein family (Hsp40) member C21): involved in, NAS PMID:16952052
- HSPB1 (heat shock protein family B (small) member 1): involved in, IMP PMID:20178975; IMP PMID:23948568
- SACS (sacsin molecular chaperone): involved in, NAS PMID:10655055
- HSPA14 (heat shock protein family A (Hsp70) member 14): involved in, NAS PMID:16002468
- PDIA2 (protein disulfide isomerase family A member 2): involved in, TAS PMID:8561901; IBA
- PDIA6 (protein disulfide isomerase family A member 6): involved in, TAS PMID:7590364
- MKKS (MKKS centrosomal shuttling protein): involved in, TAS PMID:10802661; IEA
- GAK (cyclin G associated kinase): involved in, TAS PMID:26345367
- LMAN2L (lectin, mannose binding 2 like): involved in, NAS PMID:12609988
- PTGES3 (prostaglandin E synthase 3): involved in, IDA PMID:12853476; IBA
- SDIM1 (stress responsive DNAJB4 interacting membrane protein 1): involved in, IPI with DNAJB4 PMID:21255413
- ERP44 (endoplasmic reticulum protein 44): involved in, IDA PMID:11847130; IBA
- PPIB (peptidylprolyl isomerase B): involved in, IDA PMID:22665516; IBA
- PDCL3 (phosducin like 3): involved in, IMP PMID:26059764; IBA
- HSPA4L (heat shock protein family A (Hsp70) member 4 like): involved in, ISS; IBA
- CLU (clusterin): involved in, IDA PMID:11123922
- ERO1B (endoplasmic reticulum oxidoreductase 1 beta): involved in, TAS PMID:10818100

Genes annotated directly: involved in, IEA; IBA (27):
HSP90AB4P, DNAJB4, PPIAL4A, PPIAL4F, CALR3, HSPD1, PPIAL4E, PPIG, CANX, PPIE, HSP90B2P, NKTR, PPIF, PPIAL4G, DNAJB13, HSP90AB2P, DNAJC25, HSP90AA2P, DNAJB5, PPIAL4C, AHSP, PPIC, PPIAL4H, PPIAL4D, HSP90AA1,
CLGN, HSP90AB3P

Genes annotated directly: involved in, IBA (30):
ERP27, ARL2, QSOX1, PTGES3L, NUDCD3, UNC45A, AHSA1, PDCL2, HSPA4, AHSA2P, CDC37, UNC45B, PDILT, DNAJB7, FKBP1C, DNLZ, TTC4, CCT8L2, DNAJC18, FKBP10, NUDC, PDIA3, QSOX2, NUDCD2, CCT8L1P,
FKBP1B, TXNDC5, P4HB, CDC37L1, HSPH1

Genes annotated directly: involved in, IEA (41):
CLPX, APLF, DNAJB11, PPIL3, RIC3, CDC123, COX14, HSP90AA4P, CCDC47, HSPA7, CMC1, PET100, RIC8A, CD74, ATPAF2, DNAJA4, HSP90AA5P, ANP32E, TAPBP, GRPEL2, HSPA9, COX19, TUBA1A, RIC8B, LYRM7,
TSC1, WIPF1, SDHAF4, RANBP2, COA3, ZMYND10, PSMD9, PPIL2, SERPINH1, HYPK, PPIL1, KHSRP, DNAJA2, GRPEL1, WDR83OS, CWC27

Shown not to apply (1):
- PPIB : involved in, IMP PMID:20089953

Complexes and other annotated entities (12):
- Chaperonin-containing T-complex: involved in, IDA PMID:22133715
- HSP90AA1 (heat shock protein 90 alpha family class A member 1)
- PAQosome co-chaperone complex: involved in, IEA
- PAT intramembrane chaperone complex: involved in, IEA
- Prefoldin co-chaperone complex: involved in, NAS PMID:34761191; NAS PMID:32699605
- Prefoldin co-chaperone complex, URI1 variant: involved in, IEA
- R2SD co-chaperone complex: involved in, IEA
- R2SP co-chaperone complex: involved in, IEA
- R2T co-chaperone complex: involved in, IEA
- R2TP core co-chaperone complex: involved in, IEA
- Ribosome-associated complex: involved in, NAS PMID:16002468
- TTT complex: involved in, IEA

Further genes annotated to more specific terms (20):
HSPA5, SELENOF, AGR2, DNAJC10, LONP1, DNAJC3, HSPA1A, SDF2, HSPA1L, HSPA6, ENTPD5, PBDC1, UGGT1, HSPA2, HSPB2, HSPA1B, TELO2, HSPA13, SDF2L1, CRYAA

GO term: protein folding
The process of assisting in the covalent and noncovalent assembly of single chain polypeptides or multisubunit complexes into the correct tertiary structure.
Identifier: GO:0006457
Parent terms: is a cellular process; part of protein maturation
Child terms with annotated genes: 'de novo' protein folding (12); protein folding in endoplasmic reticulum (13); protein refolding (25)
